# regulatory ncRNA-mediated gene silencing

Organism: Sus scrofa
Source: Gene Ontology annotations
Aspect: biological process
Evidence codes: IBA biological aspect of ancestor; IEA electronic annotation; ISS sequence or structural similarity

A process in which an regulatory non-coding RNA molecule reduces expression of target genes. This can occur pre-transcriptionally by assembly of heterochromatin and prevention of transcription or co- or post-transcriptionally by targeting RNAs for degradation or by interfering with splicing or translation. This process starts once the inhibitory RNA molecule has been transcribed, and includes processing of the RNA such as cleavage, modifications, transport from the nucleus to the cytoplasm, loading onto the RISC complex, and the effect on transcription or translation.

Genes annotated directly (4):
- PIWIL2 (piwi like RNA-mediated gene silencing 2): involved in, IBA; IEA
- MAEL (maelstrom spermatogenic transposon silencer): involved in, ISS
- PIWIL3 (piwi like RNA-mediated gene silencing 3): involved in, IBA
- PIWIL1 (piwi like RNA-mediated gene silencing 1): involved in, IBA

Genes annotated directly: involved in, IEA (8):
SND1, TNRC6B, AGO2, EXD1, CNOT3, TRIM71, FKBP6, CNOT10

Further genes annotated to more specific terms (297):
MIR450C MIR210 MIR432 MIR761 MIR342 MIR150-2 MIR92A-1 MIR212 MIR130A MIR129A MIR324 MIR381 ZNFX1 MIR219A2 PUM1 MIR24-2 METTL3 WTIP MIR129-2 SPOCD1 MIR9-3 MIR26A C6H19orf84 DNMT3L MIR30A
MIR136 MIR148A PUM2 MIR143 TUT4 MIR326 AGO3 MIR107 MIR206 MIR133A-1 MIR628 MIR29B-1 MIR10A LIMD1 MIR489 MIR146A MIR744 MIR34C-1 MIR184 MIR320 SRSF3 CNOT6 MIR133A-2 MIR103-1 MIR28
PRKRA MIR323 MIR181A-1 MIRLET7F-1 MIR1296 MIR29B-2 TDRD5 DGCR8 BCDIN3D DNMT3A MIR125B-1 HELZ CLP1 MIR195 MIR196B-1 DROSHA MIR370 MIR20B-1 MIR18A MIR487B MIR1251 MIR1307 MIR371 MIR208B MIR31
MIR100 MIR138 MIR30D MIR101-2 MIR339-1 MIR504 MIR30C-1 MIR200B MIR431 SRRT MIR876 MIR181B-2 MIR106B MIR33B MIR503 TDRD6 GTSF1 MIR26B MIR708 MIR450A ZC3H7B MIR196A-2 MIR19B-1 MIR190B MIR151A
MIR1224 MIR125A MIR382 MIR129B MIR224 MIR676-2 MIR138-2 MIR1306 MIR199A2 MIR340-2 MIR214 DICER1 MIR491 MIR299 MIR363-1 MIRLET7F-2 MIR452 MIR652 MIR378-1 MIR30C-2 LOC106509069 MIRLET7G MIR361 MIR182 LOC102165761
MIR671 DDX4 MIR29A MIR187 MIR196B-2 MIR19B-2 MIR450B MIR423 MIR133B MIR135-2 MIR191 XPO5 MIR331 MIR505 PLD6 MIR1-2 MIR551A MIR488 MIR375 MIR451 MIR25 MIR328 MIR135B MIR425 TNRC6A
MIR582 MIRLET7E EIF4G1 MIR140 MIR1 MIR216-2 MIR148B MIR574 MIR484 MIR133A1 MIR338 CNOT1 MIR218-1 MIR7-1 MIR19A MIR137 MIR105-1 MIR106A MIR330 PARN LIN28A MIR32 DHX9 MIR497 TERT
MIR9-1 MIR542 MIR181A-2 TDRKH MIR132 MIR146B MIR18B MIR7-2 MIR218B MIR145 MIR23A HELZ2 ZC3H7A MIR215 MIR125B-2 MIR217-2 MIR455 MIR9-2 MIR199A-2 MIR124A-1 MIR127 MIRLET7I MIR16-1 MIR345-1 MIR208A
TDRD9 MIR149 MIR219A MIR151 MIR193B MIR494 MIR186 MIR544A SNIP1 MIR135-1 MIR23B MIR92A-2 MIR122 MIR340-1 MIR296 MIRLET7A-2 MIR124-3 MIR17 MIR193A NRDE2 MIR369 TDRD1 MIR219B MIR98 MIR24-1
TSNAX MIR99A LOC100522163 TDRD12 MIR218-2 MIR383 TDRD7 MIR486-2 MIR144 MIR500 MIR676-1 MIR105-2 MIR499 MIR10B MIR216-1 MIR194A MIR454 MIR190A PUS10 HENMT1 MIR16-2 MIR152 MOV10 MIR199A-1 TSN
MIR142 MIRLET7A-1 MIR181C MIR205 MIR217-1 MIR30B MIR1912 MIR490-1 MIR424 MIR96 MIR1388 MIR323A MIR20A MIR374A MIR15A MIR30E MIR155 MIRLET7C MIR345-2 MIR885 MIR183 MIR124A-2 MIR101-1 LIN28B MIR103-2
MIR99B MIR196A-1 TARBP2 TNRC6C MIR15B MIR592 MIR34A MIR615 ARB2A MIR874 MIR192 MIRLET7D MIR141 MIR374B MIR194B MIR199B MIR1249-1 TDRD3 MIR29C MIR196A1 MIR335 PNLDC1

Identifier: GO:0031047
Synonyms: RNA-dependent gene silencing
Parent terms: is a negative regulation of gene expression
Child terms with annotated genes: regulatory ncRNA-mediated heterochromatin formation (17); regulatory ncRNA-mediated post-transcriptional gene silencing (258); regulatory ncRNA processing (42); RISC complex assembly (7)
